# Muscle-mesothelial Cell

Organism: Homo sapiens
Source: Enrichr library Tabula Sapiens
Set type: marker genes of a cell type
Resource: https://tabula-sapiens-portal.ds.czbiohub.org/

Genes (100):
TM4SF1, MT-CO1, MT-ATP6, S100A6, SLPI, RPS21, RPL35, RPLP0, RPL30, RPS9, RPL37, RPS3A, RPL23A, RPL15, RPS28, RPL19, RPL36, RPS27A, RPL3, TIMP1, RPL13A, S100A10, RPS25, MT2A, MT-ND3,
RPS18, RPL27A, RPS5, EIF1, KLF6, PTMA, RPS8, MT-ND1, RPS4X, RPL41, DNAJB1, ITLN1, RPS15, TMSB10, RPL18A, RPS7, RPL37A, RPL6, EEF1A1, RPS27, RPL5, RPLP1, IFITM3, RPS14, RPS2,
RPS19, CCDC80, RPL12, RPL11, RPS13, TPT1, RACK1, FTH1, MT-CYB, CST3, C3, RPL29, RPS11, NACA, RPLP2, RPS15A, RPL35A, RPS23, MT-CO2, UBA52, RPS24, RPL28, RPL10A, RPL9, SERPING1,
FAU, RPL21, RPL7, MT-ND4, RPS29, RPL26, RPL14, RPL34, RPS6, B2M, RPL38, OGN, RPS3, RPL32, HSPA1A, TMSB4X, RPL18, MT-CO3, FTL, RPS16, RPL39, RPL7A, MT-ND2, HSP90AA1, RPL8
